Organism: Homo sapiens
Source: Enrichr library ARCHS4 TFs Coexp
Set type: genes whose expression correlates most with the named gene across public RNA-seq samples
Resource: http://amp.pharm.mssm.edu/archs4

Genes (299):
AAMP, AARS2, AC005779.2, AC016629.7, AC093838.4, AC111200.2, AC243687.1, ACAD9, ACTL6B, ADAMTS4, AIF1L, AKAP8, AKIRIN1, AL353662.1, AL354828.2, ALKBH2, ALMS1, ANAPC11, ANKRD45, AP5S1, ARL2, ARMC10, ASRGL1, ATP5F1D, ATP5MC2,
AVPR1B, B4GALT2, B4GALT7, BBC3, C19orf25, C9orf40, CA5A, CACNG7, CARHSP1, CASP16P, CCDC51, CCDC85B, CCDC97, CCNB1IP1, CD320, CDC34, CDH20, CENPH, CENPK, CENPL, CENPV, CEP104, CFAP74, CH17-60O17.11, CHST12,
CHST13, CHTF8, CHTOP, CILP2, CLN3, CLUL1, CMB9-22P13.1, CMC2, COPS7B, COPS9, COX18, COXFA4, CRMP1, CRY1, CTA-313A17.2, CTB-50L17.10, CTB-54O9.9, CUTA, CYTH2, DAZAP1, DDAH2, DDB1, DDX46, DEFB109D, DHDH,
DHFR, DIPK1B, DISP2, DLX2, DND1P1, DPF2, DPY19L3, DPYSL4, DPYSL5, DRAXIN, DTYMK, EBPL, EFCAB11, ETFB, EXOSC2, FAM135A, FAM177A1, FAM216A, FANCD2OS, FBXL18, FCSK, FLYWCH2, FTLP10, FUZ, GCSHP5,
GEMIN6, GNB1L, GNL3L, GPR4, GRK4, GSTT4, GTF2A2, GTPBP10, GTPBP3, H2AZ2, HACL2, HAMP, HEATR6, HERC2P5, HERC2P8, HMGB1P39, HMGN5, HNRNPA1P40, HSPA8P19, IGDCC3, IGHVII-30-43, IGHVII-44-2D, IKZF4, IL9RP3, ING5,
INKA1, INSC, INTS5, JPT1, KATNB1, KCNG4, KCNJ11, KIAA1549, KLC1, KLHL26, KMT5C, LAGE3, LEO1, LRRC57, LRRC58, LUC7L, LYPLA2, MACROH2A2, MAF1, MAGED4, MAGED4B, MARK3, MARVELD1, ME3, METTL26,
METTL2B, MGC2752, MGRN1, MIER2, MIX23, MLLT11, MPLKIP, MRPL4, MRPS15, MRPS18C, MRPS21, MXD3, NAPRT, NARF, NELFA, NIFKP6, NIPSNAP1, NKAP, NKD2, NME4, NMNAT1, NMU, NOL9, NOTCH1, NR2F6,
NT5DC2, NUCKS1, NUDT1, OLAH, OR7E125P, OR7E94P, ORAI2, ORC4, PAFAH1B3, PAK4, PCDHA9, PCGF2, PDE4C, PDE6D, PEX26, PHF21B, PMF1, PPOX, PPP1R13L, PPP1R35, PPP2R3B, PRR19, PRR3, PSPH, PTMAP5,
PXMP2, QTRT1, RAD9A, RBBP6, RBFA, RBM15, RBP1, RCE1, RCN2, RNF24, RP11-100N21.1, RP11-10G12.2, RP11-134F2.7, RP11-153I24.5, RP11-17M15.2, RP11-270M14.1, RP11-2I17.1, RP11-325E5.4, RP11-475I24.1, RP11-54D18.2, RP11-648O15.1, RP11-809N15.3, RP11-80H18.3, RP11-84O12.2, RPA4,
RPH3AL, RPL13, RPS20P22, RPS6P20, RPS8, RRP12, RRP1B, SDHAF1, SETP5, SHD, SIVA1, SLC25A16, SLC32A1, SLC35E3, SLC39A3, SLC9A4, SMARCB1, SNX15, SOX1, SPC25, SPECC1L-ADORA2A, SPMIP5, SPRY1, SREK1, STEEP1,
SURF2, SYNE4, TBC1D3C, TBXA2R, TCEANC2, TCHP, TECPR1, TERF2IP, TEX36, TIGD7, TMEM121, TMEM198, TMSB15A, TOMM40, TONSL, TRAPPC5, TRAPPC9, TRIM73, TSLIG3C, TUBA1A, TUBB2B, TUSC2, UBE2S, UBL5, WDR76,
WDR83, XPNPEP3, YIPF4, ZBTB3, ZBTB8A, ZBTB8B, ZDHHC24, ZNF225, ZNF283, ZNF324, ZNF445, ZNF48, ZNF506, ZNF554, ZNF556, ZNF606, ZNF730, ZNF747, ZNF785, ZNF821, ZNF829, ZNF835, ZNRD2, ZSWIM7

Gene list: ZNF696 human tf ARCHS4 coexpression
